# tRNA thio-modification

Organism: Homo sapiens
Source: Gene Ontology annotations
Aspect: biological process
Evidence codes: IDA direct assay; IEA electronic annotation; IMP mutant phenotype; NAS non-traceable author statement

The addition a sulfur atom to a nucleotide in a tRNA molecule.

Genes annotated directly (4):
- CTU1 (cytosolic thiouridylase subunit 1): involved in, NAS PMID:19017811; IEA
- CTU2 (cytosolic thiouridylase subunit 2): involved in, NAS PMID:19017811; IEA
- MOCS3 (molybdenum cofactor synthesis 3): involved in, IDA PMID:19017811; IMP PMID:30817134; IEA
- URM1 (ubiquitin related modifier 1): involved in, IMP PMID:19017811; IEA

Further genes annotated to more specific terms (2):
- MPST (mercaptopyruvate sulfurtransferase)
- TRMU (tRNA mitochondrial 2-thiouridylase)

Identifier: GO:0034227
Synonyms: tRNA thiolation
Parent terms: is a tRNA modification
Child terms with annotated genes: tRNA wobble position uridine thiolation (6); mitochondrial tRNA thio-modification (1)
